Organism: Homo sapiens
Source: Harmonizome dataset HMDB Metabolites of Enzymes
Set type: metabolite
Association: protein-metabolite associations by manual literature curation
Measurement: association by literature curation

Genes (34):
- APOA1 (apolipoprotein A1)
- APOA4 (apolipoprotein A4)
- APOA5 (apolipoprotein A5)
- APOB (apolipoprotein B)
- APOC3 (apolipoprotein C3)
- APOE (apolipoprotein E)
- CD36 (CD36 molecule (CD36 blood group))
- CEL (carboxyl ester lipase)
- CES1 (carboxylesterase 1)
- CETP (cholesteryl ester transfer protein)
- CPT1A (carnitine palmitoyltransferase 1A)
- CPT1B (carnitine palmitoyltransferase 1B)
- CPT2 (carnitine palmitoyltransferase 2)
- DGAT1 (diacylglycerol O-acyltransferase 1)
- DGAT2 (diacylglycerol O-acyltransferase 2)
- LIPA (lipase A, lysosomal acid type)
- LIPC (lipase C, hepatic type)
- LIPE (lipase E, hormone sensitive type)
- LIPF (lipase F, gastric type)
- LIPG (lipase G, endothelial type)
- LPL (lipoprotein lipase)
- MGLL (monoglyceride lipase)
- MOGAT1 (monoacylglycerol O-acyltransferase 1)
- MOGAT2 (monoacylglycerol O-acyltransferase 2)
- MOGAT3 (monoacylglycerol O-acyltransferase 3)
- MTTP (microsomal triglyceride transfer protein)
- P4HB (prolyl 4-hydroxylase subunit beta)
- PLB1 (phospholipase B1)
- PNLIP (pancreatic lipase)
- PNLIPRP1 (pancreatic lipase related protein 1)
- PNLIPRP2 (pancreatic lipase related protein 2 (gene/pseudogene))
- PNPLA3 (patatin like domain 3, 1-acylglycerol-3-phosphate O-acyltransferase)
- PNPLA4 (patatin like domain 4, phospholipase and triacylglycerol lipase)
- SLC27A1 (solute carrier family 27 member 1)

Gene set: TG(18:2(9Z,12Z)/18:3(6Z,9Z,12Z)/20:5(5Z,8Z,11Z,14Z,17Z))
Link: http://www.hmdb.ca/metabolites/HMDB52647
